PFOCR Pathway Figure Associations 2023
Organism: Homo sapiens
Source: Harmonizome

PMC2874080__F2: ELOVL6, FAS, G6PD, PGD, SCD
  Pathway of de novo synthesis of saturated and monounsaturated fatty acids and regulation of lipogenic genes by transcription factors (LXR, SREBP-1c and ChREBP) (Pathway Figure Optical Character Recognition, )
PMC2871322__F3: AVP, LPO, NTS, SON
  Schematic diagram of the forebrain neurocircuitry and peripheral inputs underlying the influences of osmotic and peripheral angiotensin II (Ang II) on sympathetic outflow and the baroreflex (Pathway Figure Optical Character Recognition, )
PMC2940871__F3: PGM2, RPE, XDH, XK
  Metabolic reactions involving the PGM2 (adapted from []) (Pathway Figure Optical Character Recognition, )
PMC155638__F1: ATF2, CDC42, ELK1, ETS1, ETS2, MEF2C
  MAP kinase signalling pathways (Pathway Figure Optical Character Recognition, )
PMC3042643__F1: EGFR, GRB2, PTEN
  EGFR signaling pathway (Pathway Figure Optical Character Recognition, )
PMC1877048__F1: CD14, ELK1, SRF, TLR4
  Nutritional Route Affects ERK Phosphorylation and Cytokine Production in Hepatic Mononuclear Cells (Pathway Figure Optical Character Recognition, )
PMC2790217__F17: MTOR, PTEN, TSC1, TSC2
  Akt regulates growth by phosphorylating and inhibiting the TSC1-TSC2 complex in drosophila (Pathway Figure Optical Character Recognition, )
PMC3192435__F2: RHEB, TSC1, TSC2
  Targeting the PI3K/Akt/mTOR pathway to treat lymphoma (Pathway Figure Optical Character Recognition, )
PMC2830572__F1: EPO, EPOR, GATA2
  TNF A inhibits erythropoiesis by direct and indirect effects (Pathway Figure Optical Character Recognition, )
PMC3129504__F2: BRAF, EGF, EGFR, GRB2, RALGDS
  Ras/Raf/mitogen-activated protein kinase pathway (Pathway Figure Optical Character Recognition, )
PMC1854955__F7: FADD, TRADD, TRAF2, TRAF5
  Schematic depiction of the molecular mechanism for the progression from HPS to chronic active disease or T-cell lymphoma in EBV-infected T cells (Pathway Figure Optical Character Recognition, )
PMC317355__F3: APC, GSK3B, LRP5, LRP6, TEF
  Wnt-signaling pathway (Pathway Figure Optical Character Recognition, )
PMC2519632__F6: AKT1, JAK2, PROX1, STAT3
  Proposed model of KSHV-induced lymphatic reprogramming of endothelial cells (Pathway Figure Optical Character Recognition, )
PMC1995599__F2: BAD, PTH, RUNX2, SMURF1
  MOLECULAR AND CELLULAR MECHANISMS OF THE ANABOLIC EFFECT OF INTERMITTENT PTH (Pathway Figure Optical Character Recognition, )
PMC1450137__F4: MESP2, RBPJ, TBX6
  Proposed mechanisms underlying the control of Mesp2 expression (Pathway Figure Optical Character Recognition, )
PMC2490739__F8: PCNA, SPR, SSB
  Scheme summarizing the differential effect of PARP-1 inhibition versus silencing on SSB repair via the BER pathway (Pathway Figure Optical Character Recognition, )
PMC2692634__F1: FTL, MTHFD1, MTHFD2
  THE ENZYMES OF THE 10-FORMYL-TETRAHYDROFOLATE SYNTHETIC PATHWAY ARE FOUND EXCLUSIVELY IN THE CYTOSOL OF THE TRYPANOSOMATID PARASITE LEISHMANIA MAJOR (Pathway Figure Optical Character Recognition, )
PMC2908766__F2: BAD, CD28, GSK3B, MTOR, PDK1
  PI3K dependent signal pathway (Pathway Figure Optical Character Recognition, )
PMC1215521__F7: CD36, IL6ST, STAT6, TCN2, TESK1, VEGFC
  Possible gene regulation in macrophage THP-1 stimulated by theophylline (Pathway Figure Optical Character Recognition, )
PMC3109595__F5: ALX1, ERG, FOXN2, FOXN3, NRL
  Gene regulatory network model for specification of the skeletogenic mesoderm lineage (Pathway Figure Optical Character Recognition, )
PMC2865489__F1: AR, CYP11A1, STAR, TSPO
  The estradiol-synthetic pathway and nuclear receptors (Pathway Figure Optical Character Recognition, )
PMC2972986__F1: AHR, ARNT, CYP1A1, IL21, IL22, TYR
  Biological processes known to be stimulated in an AHR-dependent and/or AHR-independent manner by the tryptophan photoproduct FICZ (Pathway Figure Optical Character Recognition, )
PMC2684527__F2: MB, MT1M, MT3, MT4
  Stochasticity in Protein Levels Drives Colinearity of Gene Order in Metabolic Operons of Escherichia coli (Pathway Figure Optical Character Recognition, )
PMC3095674__F4: BCL2, ECSIT, TAB1, TRAF6
  Procarcinogenic Effects of Cyclosporine A are Mediated through the Activation of TAK1/TAB1 Signaling Pathway (Pathway Figure Optical Character Recognition, )
PMC3193496__F4: HIPK2, LEF1, TCF3
  Context-dependent function of HIPK2 in Wnt signaling (Pathway Figure Optical Character Recognition, )
PMC2387183__F4: BMP2, FOSB, ID2, ID4, IGF1, SMAD6
  Autocrine/paracrine induction of osteogenesis in hMSCs by PKA signaling (Pathway Figure Optical Character Recognition, )
PMC3047755__F7: IRS1, SHH, SMO
  Proposed model for how Shh signaling pathway negatively regulates its mitogenic potential through Beta-arrestin 1 (Pathway Figure Optical Character Recognition, )
PMC2887297__F1: ATF4, ATF6, ELF2
  Endoplasmic Reticulum Stress and the Inflammatory Basis of Metabolic Disease (Pathway Figure Optical Character Recognition, )
PMC2682038__F8: ATR, E2F1, TOPBP1
  An integrated model for the function of TopBP1 in the normal cell cycle and in cancer cells (Pathway Figure Optical Character Recognition, )
PMC2714846__F6: CBR1, PTGER2, PTGS2
  Estradiol-17B, prostaglandin E2 (PGE2) and the prostaglandin E2 receptor are involved in PGE2 positive feedback loop in the porcine endometrium (Pathway Figure Optical Character Recognition, )
